Organism: Homo sapiens
Source: MSigDB 2026.2.Hs, GO biological process

Members (46):
ADAT2, ADAT3, ADGRG1, ATP1B2, AZU1, CCL2, CCL3, CCR2, CD9, CERS2, COL3A1, CRKL, CSF1, CX3CL1, CX3CR1, DAB1, DAB2IP, DISC1, EPHA4, GPR183, HEXB, IDH2, LAMB1, LRP8, MBOAT7,
MIR221, MIR222, MMP14, P2RX4, P2RY1, P2RY12, PAFAH1B1, PTPRB, RELN, RTN4, SOCS7, SRGAP2, SRGAP2C, STAP1, SUN1, SUN2, TGFB2, TREM2, TSPO, VCAN, ZMIZ1

Gene set: GOBP_GLIAL_CELL_MIGRATION
glial cell migration
Exact source: GO:0008347
